Organism: Rattus norvegicus
Source: Rat Genome Database disease ontology annotations
Evidence codes: ISO sequence orthology

Genes annotated directly (1):
- Slc24a4 (solute carrier family 24 member 4): ISO from ClinVar; ISO from OMIM

Disease: Skin/Hair/Eye Pigmentation, Variation In, 6
Identifier: DOID:9004829
Synonyms: SHEP6; Skin-Hair-Eye Pigmentation 6, Blond-Brown Hair; Skin-Hair-Eye Pigmentation 6, Blue-Green Eyes
Parent terms: is a pigmentation disease; is a Skin Abnormalities
